# gyrate atrophy pathway

Organism: Homo sapiens
Source: Rat Genome Database Pathway Ontology annotations
Evidence codes: EXP inferred from experiment

A progressive atrophy of the choroid and retina resulting from alterations in amino acid metabolic pathways involving ornithine aminotransferase enzyme.

Genes annotated directly: EXP from SMPDB (20):
- GOT1 (glutamic-oxaloacetic transaminase 1)
- ALDH4A1 (aldehyde dehydrogenase 4 family member A1)
- SLC25A15 (solute carrier family 25 member 15)
- EPRS1 (glutamyl-prolyl-tRNA synthetase 1)
- RARS2 (arginyl-tRNA synthetase 2, mitochondrial)
- GAMT (guanidinoacetate N-methyltransferase)
- PYCR2 (pyrroline-5-carboxylate reductase 2)
- P4HA3 (prolyl 4-hydroxylase subunit alpha 3)
- CKB (creatine kinase B)
- PRODH (proline dehydrogenase 1)
- ASL (argininosuccinate lyase)
- OAT (ornithine aminotransferase)
- NOS1 (nitric oxide synthase 1)
- ASS1 (argininosuccinate synthase 1)
- GLUD1 (glutamate dehydrogenase 1)
- ARG1 (arginase 1)
- OTC (ornithine transcarbamylase)
- GATM (glycine amidinotransferase)
- DAO (D-amino acid oxidase)
- CPS1 (carbamoyl-phosphate synthase 1)

Identifier: PW:0001807
Parent terms: is a sensory system disease pathway
